Organism: Homo sapiens
Source: miEAA, HMDD precursor

microRNAs (4):
- hsa-mir-146a
- hsa-mir-216a
- hsa-mir-320e
- hsa-mir-33a

microRNA set: Cardiometabolic Disorders
